Organism: Homo sapiens
Source: miEAA, miRPathDB KEGG mature

microRNAs (12):
hsa-miR-1-3p, hsa-miR-126-3p, hsa-miR-130a-3p, hsa-miR-145-5p, hsa-miR-146a-5p, hsa-miR-155-5p, hsa-miR-200b-3p, hsa-miR-200c-3p, hsa-miR-203a-3p, hsa-miR-29b-3p, hsa-miR-422a, hsa-miR-4764-3p

microRNA set: Rheumatoid arthritis
